Gene list: Mouse Motor Cortex-subclass-Sst+ GABAergic Neuron
Species: Mus musculus
Database: Enrichr library Azimuth 2023
Set type: marker genes of a cell type
Resource: https://azimuth.hubmapconsortium.org/

Genes (9):
- Rgs6 (regulator of G-protein signaling 6)
- Galntl6 (UDP-N-acetyl-alpha-D-galactosamine:polypeptide N-acetylgalactosaminyltransferase-like 6)
- Synpr (synaptoporin)
- Mgat4c (MGAT4 family, member C)
- Grm1 (glutamate receptor, metabotropic 1)
- Sox6 (SRY (sex determining region Y)-box 6)
- Nxph1 (neurexophilin 1)
- Cacna2d3 (calcium channel, voltage-dependent, alpha2/delta subunit 3)
- Grin3a (glutamate receptor ionotropic, NMDA3A)
